Set: Juvenile gout
Species: Homo sapiens
Database: Enrichr library Rare Diseases AutoRIF Gene Lists
Set type: genes associated with a disease
Resource: https://amp.pharm.mssm.edu/geneshot/

Genes (28):
ANGPTL7 CBLB DCT EGF F2 F3 FAU GAST GPI HNF1B HPRT1 IL1B IRAK1 IRAK2 KCNJ1 KIT MBP MMAB MUC1 NFKBIA PKD2 RELA RELB REN SLC8A1
TG TRAF2 UMOD
